Organism: Caenorhabditis elegans
Source: WormEnrichr library GO Biological Process GeneRIF Predicted zscore
Set type: genes predicted for the term from their co-expression with genes already linked to it

Genes (200):
abts-3, ace-3, acy-1, aex-3, arrd-17, arrd-6, avr-14, B0563.6, bam-2, bug-1, C06E7.2, C11E4.6, C13F10.1, C26D10.6, C29H12.6, C33A12.4, C35E7.2, C35E7.4, C53C7.5, cah-2, cah-6, ccb-1, cdk-14, che-12, ckk-1,
clip-1, cmk-1, cnb-1, cpna-5, crtc-1, cutl-15, cwp-4, dat-1, DH11.5, dim-1, dmsr-7, dop-3, dop-5, dyc-1, dyf-6, egl-19, egl-30, exp-2, F07H5.4, F10E7.9, F13E6.2, F14B8.6, F21C10.3, F21D12.3, F26F12.3,
F28E10.1, F31E3.2, F32B5.7, F33G12.6, F42C5.9, F44D12.2, F47G9.4, F49E2.5, F53A10.2, F54E4.3, F57A8.1, F59G1.4, feh-1, fkh-9, flp-27, flp-34, fos-1, frm-3, gar-2, gar-3, glc-4, glr-1, glr-5, gpr-158, gsa-1,
H01G02.3, hif-1, hlh-30, hot-1, hsp-12.2, ilys-4, inpp-1, inx-1, ipp-5, jip-1, jkk-1, jnk-1, jph-1, K02A6.3, K05F1.6, K10G9.2, kcnl-1, kin-1, kin-29, klu-1, lev-1, lgc-39, lim-9, M117.1, madd-4,
magu-2, math-41, mca-2, mec-1, mec-2, mec-9, mef-2, mfsd-6, mpz-1, nac-3, nep-21, nep-26, nhr-1, nhr-19, nhr-31, nlf-1, nlp-53, npr-23, nrx-1, nssp-24, nssp-60, oig-8, pde-4, pdfr-1, pef-1,
pghm-1, pitp-1, pkc-2, plc-1, pqn-18, ptb-1, ptp-4A2, ptr-5, qui-1, R06A10.4, ras-1, rbf-1, rcan-1, rfip-1, rga-5, rga-6, rgs-6, ric-3, rsbp-1, sad-1, saeg-1, sem-4, shk-1, shl-1, sipa-1,
snf-11, sng-1, snt-1, snt-4, sol-1, sphr-1, spv-1, ssu-2, sue-1, svop-1, syd-1, T03G6.3, T06F4.1, T06G6.3, T10B10.4, T12A7.2, T13H5.1, T28D6.4, tag-180, tmem-132, tpan-1, twk-13, twk-18, twk-43, unc-1,
unc-10, unc-103, unc-104, unc-13, unc-14, unc-17, unc-36, unc-41, unc-43, unc-47, unc-49, unc-80, unc-9, unc-96, W05F2.4, W05H12.1, W06H8.6, Y106G6G.2, Y34B4A.4, Y42A5A.1, Y67A10A.7, Y73F8A.5, ZC487.1, ZC581.9, ZK265.7

Gene list: protein palmitoylation (GO:0018345)
